Disease: Chronic colitis
Species: Homo sapiens
Database: DisGeNET, all sources
UMLS: C0267375
Class: Disease or Syndrome

Score 0.1 to 0.3 (2):
- IL10 (interleukin 10)
- CARMIL2 (capping protein regulator and myosin 1 linker 2)

Score below 0.1, mostly text-mined (55):
IL1B IL7 TNF ACAD8 NLRP3 LINC02605 AGER NR0B1 CD44 CD47 CSF3 ESR2 NR5A2 GABPA HGD CXCL8 IL17A MIF MMP9 MPZ MUC2 NFE2L2 ENPP2 PMP22 PON1
PRKAA1 PRKAA2 PRKAB1 SDC2 SLC7A2 SRPRA TACR1 TRBV20OR9-2 TLR4 TP53 VHL APLN SCAF11 DCLK1 CD101 TNFSF15 PIAS3 HPS5 SMG1 SIRT1 LY96 IL37 TNFRSF12A FERMT1 AKR1B10
NOD2 VTCN1 TSLP IL33 NEK7
